hsa-miR-10a-5p (part 1 of 2)
Homo sapiens, DIANA-TarBase v9

Targets supported by Biotin-Microarrays (3):
RAN, USF2, SDF2L1

Targets supported by Biotin-Microarrays, HITS-CLIP (1):
- KLF11 (KLF transcription factor 11)

Targets supported by Biotin-Microarrays, HITS-CLIP, Luciferase Reporter Assay (1):
MAP3K7

Targets supported by Biotin-Microarrays, HITS-CLIP, PAR-CLIP (1):
- TFAP2C (transcription factor AP-2 gamma)

Targets supported by Biotin-Microarrays, HITS-CLIP, PAR-CLIP, RNA-Seq (1):
FNBP1L

Targets supported by Biotin-Microarrays, Luciferase Reporter Assay, PAR-CLIP (1):
TRA2B

Targets supported by Biotin-Microarrays, PAR-CLIP, qCLASH (1):
PDPK1

Targets supported by Biotin-Microarrays, RNA-Seq (1):
BTRC

Targets supported by CLASH (11):
AGBL2 ALDH1A2 IGSF1 IQCB1 LSS MED12 NOB1 NOP2 PLA2G4F POLR2H RUNDC3B

Targets supported by CLASH, HITS-CLIP (6):
APRT CTNND1 MED1 MTF2 RALBP1 RRP1B

Targets supported by CLASH, HITS-CLIP, PAR-CLIP (8):
PPM1G, RPRD1A, FASN, EXTL3, HSPA8, RLIM, ERLIN1, NF2

Targets supported by CLASH, PAR-CLIP (6):
- USP11 (ubiquitin specific peptidase 11)
- PSMD13 (proteasome 26S subunit, non-ATPase 13)
- ACTG1 (actin gamma 1)
- POLR2A (RNA polymerase II subunit A)
- ATP5PB (ATP synthase peripheral stalk-membrane subunit b)
- PABPC1 (poly(A) binding protein cytoplasmic 1)

Targets supported by Chimeric fragments (52):
ZNF654 BLOC1S6 ARPP19 MRPL32 CSRNP3 COX11 CBLB FGF2 EMC4 MIDN ARHGEF11 GOLPH3L NEFL ZNF431 HOXD10 REST RBBP5 CHD1 RANBP1 PPM1A ZNF354B GPBP1 IGDCC3 XRCC2 LRRC8C
TIPARP TGIF2 ATL2 FJX1 GLCE RMP64 TDRP MARCHF5 H4C13 ASAP1 ZNF623 ABL2 TIPRL HCFC2 SIX4 NUCKS1 AURKA DIS3L2 DUSP7 TMEM35B SLC25A28 CCP110 ZNF324 BORA ATXN3
SACK1D LRP12

Targets supported by Chimeric fragments, HITS-CLIP (36):
- PROSER1 (proline and serine rich 1)
- BIRC5 (baculoviral IAP repeat containing 5)
- TP53RK (TP53 regulating kinase)
- GRB2 (growth factor receptor bound protein 2)
- ZFHX3 (zinc finger homeobox 3)
- CAND1 (cullin associated and neddylation dissociated 1)
- VAMP3 (vesicle associated membrane protein 3)
- TSEN34 (tRNA splicing endonuclease subunit 34)
- PDHB (pyruvate dehydrogenase E1 subunit beta)
- FOXC1 (forkhead box C1)
- USP6NL (USP6 N-terminal like)
- SKIDA1 (SKI/DACH domain containing 1)
- EIF5 (eukaryotic translation initiation factor 5)
- SHOC2 (SHOC2 leucine rich repeat scaffold protein)
- STK4 (serine/threonine kinase 4)
- DCP1A (decapping mRNA 1A)
- ARHGAP17 (Rho GTPase activating protein 17)
- PRRC2C (proline rich coiled-coil 2C)
- ANXA5 (annexin A5)
- EFCAB14 (EF-hand calcium binding domain 14)
- NFKB1 (nuclear factor kappa B subunit 1)
- DDX3X (DEAD-box helicase 3 X-linked)
- ENAH (ENAH actin regulator)
- MATR3 (matrin 3)
- LRRC58 (leucine rich repeat containing 58)
- MTX3 (metaxin 3)
- VMA21 (vacuolar ATPase assembly factor VMA21)
- CRTAP (cartilage associated protein)
- CEP350 (centrosomal protein 350)
- NUDT19 (nudix hydrolase 19)
- NT5DC3 (5'-nucleotidase domain containing 3)
- BAG5 (BAG cochaperone 5)
- MBNL1 (muscleblind like splicing regulator 1)
- TRAF6 (TNF receptor associated factor 6)
- XBP1 (X-box binding protein 1)
- SKA2 (spindle and kinetochore associated complex subunit 2)

Targets supported by Chimeric fragments, HITS-CLIP, PAR-CLIP (31):
AGO2, ATXN7L3, BCAT1, CERS2, CREBRF, CSDE1, DCAF5, FRS2, GATAD2A, HMGB2, KPNB1, LGALSL, MDM2, MED13, NIN, NUFIP2, OTUD1, PAICS, POFUT1, PUM2, RBBP4, RORA, SRRM2, TNPO2, TOB1,
TPM4, UBE2I, UBN2, VMA12, WEE1, ZBTB4

Targets supported by Chimeric fragments, HITS-CLIP, PAR-CLIP, RNA-Seq (4):
- TMED5 (transmembrane p24 trafficking protein 5)
- CDK6 (cyclin dependent kinase 6)
- TMED2 (transmembrane p24 trafficking protein 2)
- XIAP (X-linked inhibitor of apoptosis)

Targets supported by Chimeric fragments, HITS-CLIP, PAR-CLIP, qCLASH (1):
HIPK2

Targets supported by Chimeric fragments, HITS-CLIP, RNA-Seq (1):
- ZNF460 (zinc finger protein 460)

Targets supported by Chimeric fragments, PAR-CLIP (13):
ARSK CRK CRLF3 CYP51A1 ID4 LNPEP MYO19 NME1 PIK3R1 SFPQ STK35 TLE3 TPRKB

Targets supported by Chimeric fragments, PAR-CLIP, RNA-Seq (2):
CMPK1 PRKAA2

Targets supported by Chimeric fragments, RNA-Seq (1):
CPLANE1

Targets supported by Genetic Testing (3):
KATNA1, CRMP1, STMN2

Targets supported by Genetic Testing, Luciferase Reporter Assay (1):
- HOXA1 (homeobox A1)

Targets supported by HITS-CLIP (1869):
ABCA12, ABCA2, ABCC2, ABCF2, ABCF2-H2BK1, ABCG1, ABHD13, ABHD3, ABHD5, ABI2, ABI3BP, ABR, ABRAXAS1, AC005726.1, AC132217.2, ACACA, ACER3, ACSL3, ACSL4, ACTN2, ACTN4, ACVR2A, ADAM10, ADAM9, ADAMTS12,
ADAR, ADCK1, ADCY1, ADD1, ADD3, ADGRV1, ADH5, ADORA2B, ADPRS, ADRB2, AFDN, AFP, AFTPH, AGFG1, AGFG2, AGPAT3, AGRN, AHCTF1, AIF1L, AJUBA, AKAP11, AKIRIN2, AL161785.2, ALG13, ALG14,
ALG3, ALMS1, ALPK3, ALPL, AMER2, AMFR, AMMECR1L, AMPD2, ANGPT1, ANK1, ANK2, ANK3, ANKFY1, ANKHD1, ANKIB1, ANKLE2, ANKRA2, ANKRD12, ANKRD17, ANKRD39, ANKRD50, ANPEP, ANTXR1, ANTXR2, ANXA1,
AOX1, AP1AR, AP1B1, AP1G1, AP3B1, AP3S2, AP4E1, AP5M1, APCDD1L, APH1A, API5, APLP2, APPBP2, APPL2, ARAP2, ARB2A, ARF3, ARF4, ARFGAP2, ARFGEF1, ARFGEF2, ARHGAP11A, ARHGAP26, ARHGAP31, ARHGAP5,
ARHGEF10L, ARHGEF12, ARHGEF26, ARHGEF39, ARID2, ARID3A, ARID4B, ARIH1, ARL4D, ARMC8, ARMH3, ARNT2, ARPC1A, ARPC5, ARRDC3, ASAH1, ASB3, ASPM, ASPNAT, ATF2, ATP1B3, ATP2A2, ATP2B1, ATP6AP1, ATP6V1A,
ATP6V1E1, ATP6V1G2-DDX39B, ATP7A, ATPAF2, ATXN1L, ATXN2, ATXN2L, ATXN7, ATXN7L1, AVL9, AXIN1, B2M, B3GNT7, B4GALT5, BACH2, BAMBI, BAZ1A, BAZ2B, BBS2, BBS7, BCCIP, BCL11B, BCL2L11, BCL6B, BCL9L,
BCOR, BCR, BDNF, BEND7, BHLHE40, BICD1, BICD2, BIRC2, BLOC1S1, BLOC1S5-TXNDC5, BLTP2, BLTP3A, BMP2K, BMPER, BNIP2, BOD1L1, BPTF, BRAF, BRAP, BRCA1, BRF1, BRF2, BRI3BP, BRIP1, BRMS1,
BRWD3, BTF3L4, BTG1, BTG3, BTN3A2, BUB1, C11orf24, C12orf43, C2CD3, C2CD4A, C2orf68, C4orf46, C5AR2, C5orf24, C6orf132, C6orf141, C9orf40, CA6, CABLES2, CACNA2D1, CADM2, CALB2, CALM1, CALR, CALU,
CAMK2D, CAMKK2, CAMSAP1, CAPN1, CAPN7, CAPRIN1, CAPRIN2, CARMIL1, CARNMT1, CASC3, CASD1, CASK, CASP2, CASP4, CASP7, CASTOR2, CAVIN1, CBX1, CBX2, CCDC117, CCDC25, CCDC50, CCDC71L, CCDC88A, CCL19,
CCN2, CCNB1, CCNC, CCNT1, CCNT2, CCT7, CD24, CD44, CD46, CD55, CD68, CD83, CD99, CDC20, CDC34, CDC37, CDC42BPA, CDC42SE1, CDC50A, CDC50B, CDC73, CDCA2, CDCA4, CDCA7L, CDH13,
CDH2, CDH3, CDS1, CDYL, CDYL2, CEBPZ, CECR2, CELA2A, CELSR1, CELSR2, CELSR3, CEMIP, CEMIP2, CENPF, CEP15, CEP152, CERS6, CERT1, CFAP97, CFDP1, CFLAR, CGN, CHD8, CHDH, CHEK2,
CHKA, CHST10, CHST14, CHURC1-FNTB, CIB1, CIC, CIPC, CIT, CITED2, CKMT2, CLASP2, CLCN7, CLK1, CLOCK, CLSTN2, CLU, CMTR1, CNNM1, CNOT1, CNOT11, CNOT2, CNOT4, CNOT6L, CNOT8, CNOT9,
CNPY3, COA4, COA7, COG5, COL12A1, COL18A1, COL1A2, COL2A1, COL4A1, COL4A5, COL5A1, COL5A2, COL6A1, COL6A3, COL7A1, COP1, COPA, COPB2, COPE, COPG2, COQ10A, COX7A2, CPAMD8, CPD, CPEB2,
CPNE3, CPNE7, CPSF2, CRABP2, CRB3, CRBN, CREB1, CREB3L4, CRIPT, CRISPLD1, CRY1, CRY2, CSF3, CSGALNACT2, CSNK1A1L, CSNK1G1, CSTF2, CTC1, CTDSPL, CTDSPL2, CTNNBIP1, CTR9, CTSB, CUL4B, CUL5,
CUL7, CWC22, CXCL3, CXCL8, CYBC1, CYFIP1, CYP2J2, CYTH3, DAPK1, DAZAP1, DBF4, DBNL, DBT, DCAF10, DCAF11, DCAF12, DCAF15, DCAF17, DCAF6, DCBLD2, DCP2, DCPH1, DCTD, DCUN1D1, DCX,
DDAH1, DDB1, DDHD2, DDIT4, DDX1, DDX21, DDX31, DDX46, DDX51, DDX54, DDX6, DEDD, DERL1, DES, DESI2, DFFA, DGKD, DGKE, DGKH, DHCR7, DHDDS, DHODH, DHX29, DHX30, DHX32,
DHX33, DHX35, DHX36, DHX40, DIP2A, DIP2B, DIP2C, DIRAS1, DISP1, DLG1, DLG3, DLGAP1, DLGAP2, DLGAP5, DLST, DMXL2, DNAJA2, DNAJB6, DNAJB9, DNAJC10, DNAJC11, DNAJC12, DNAJC13, DNASE1L2, DNM1L,
DNTTIP1, DNTTIP2, DOP1A, DPH7, DPY19L4, DRG1, DRICH1, DROSHA, DST, DTWD2, DTX3L, DUS4L-BCAP29, DUSP10, DUSP11, DUSP5, DUSP8, DVL3, DYNC2H1, DYNC2I2, DYRK2, E2F1, E2F3, EAF1, ECT2, EDARADD,
EDC4, EDEM1, EDEM3, EDF1, EEA1, EEF1AKMT2, EEF1E1, EEF1E1-BLOC1S5, EEIG1, EGFL7, EGLN2, EGR3, EHBP1, EHMT1, EIF1, EIF2AK1, EIF2AK3, EIF2B1, EIF2S1, EIF2S3, EIF3H, EIF3K, EIF3M, EIF6, ELAC2,
ELK1, ELK3, ELL2, ELL3, ELOVL6, ELP2, EML4, EMP1, EMP2, ENC1, ENDOD1, ENO2, ENPP2, ENSG00000203546, ENSG00000228144, ENSG00000255330, ENSG00000255663, ENSG00000256500, ENSG00000258539, ENSG00000258790, ENSG00000259529, ENSG00000260342, ENSG00000261611, ENSG00000262560, ENSG00000264324,
ENSG00000266086, ENSG00000269179, ENSG00000271741, ENSG00000272822, ENSG00000273217, ENSG00000280893, ENSG00000281348, ENSG00000282034, ENSG00000283761, ENSG00000283765, ENSG00000284461, ENSG00000284820, ENSG00000285130, ENSG00000285304, ENSG00000285542, ENSG00000285558, ENSG00000285625, ENSG00000286235, ENSG00000287725, ENSG00000288591, ENSG00000288640, ENSG00000288698, ENSG00000288725, ENSG00000288841, ENSG00000289282,
ENSG00000289695, ENSG00000290263, ENSG00000290315, ENTPD6, EPAS1, EPB41L3, EPB41L4B, EPC2, EPCAM, EPHA4, EPOR, EPS15L1, ERBB2, ERBB3, ERCC3, ERCC6, ERGIC1, ERGIC2, ERLEC1, ERN1, ESR1, ESRP1, ESRP2, ESRRG, ESYT1,
ETF1, ETFA, ETV1, EXD2, EXOSC5, EXTL2, FAABTP, FAM133B, FAM13B, FAM161B, FAM168B, FAM20B, FAM43A, FAM47E-STBD1, FAM91A1, FANCI, FAR1, FASTKD5, FBF1, FBXL12, FBXL20, FBXO22, FBXO28, FBXO3, FBXO41,
FBXO45, FBXW11, FBXW2, FBXW8, FCHO2, FGFR3, FKBP15, FKBP5, FLAD1, FLOT2, FLT1, FMC1-LUC7L2, FMR1, FNBP1, FNBP4, FNDC3A, FNDC3B, FNIP1, FNTB, FOLR1, FOXF2, FOXJ2, FRMD4A, FRMD6, FSCN1,
FSTL1, FUBP1, FUBP3, FYRD1, FZD3, FZD4, G2E3, G3BP2, GAB2, GABARAPL1, GABARAPL2, GAK, GALC, GALK2, GALNT10, GALNT7, GAN, GAP43, GATAD2B, GCC2, GCFC2, GCN1, GCOM1, GDI2, GEN1,
GET1, GET1-SH3BGR, GFRA1, GFUS, GGA2, GGA3, GGCX, GGNBP2, GIPC1, GIT2, GK5, GLB1L2, GLCCI1, GLG1, GLMP, GLOD4, GLUD1, GLYR1, GNAI1, GNAI3, GNAL, GNB2, GNE, GNG5, GNL3,
GNPTAB, GOLM2, GOPC, GORASP2, GPAA1, GPAT3, GPATCH8, GPBP1L1, GPI, GPM6A, GPN2, GPR27, GPR3, GPRC5A, GPSM1, GPSM2, GPSM3, GRB10, GREB1, GREB1L, GRHL1, GRIN2A, GRSF1, GSAP, GSK3A,
GTF2H1, GTF2I, GTF3C3, GTF3C4, GUK1, GULP1, GXYLT1, GYG1, GYS1, GZF1, H2AC12, H2AC14, H2AC16, H2AC25, H2AC4, H3-5, H4C16, HADHA, HAS2, HAUS1, HAUS3, HDAC3, HDAC7, HDLBP, HEATR5A,
HEATR5B, HELLS, HELQ, HELZ, HERC1, HGS, HIBADH, HIC2, HIF1A, HIGD2A, HIP1, HIVEP2, HIVEP3, HK1, HK2, HLA-DPA1, HLA-DRA, HLA-DRB1, HMBOX1, HMCN1, HMGB1, HMGN4, HMGXB4, HNRNPH2, HNRNPL,
HOMER1, HOXB4, HPCAL1, HSPA12A, HSPA1B, HSPA4L, HSPE1-MOB4, HSPH1, HTATSF1, HUNK, HYCC2, ICE1, IDH1, IER5L, IFIT2, IFNGR1, IFRD1, IFT140, IFT172, IGSF3, IGSF9B, IKZF4, IL10, IL16, IL6ST,
IMMT, INHBB, INO80B-WBP1, INPP5J, INPPL1, INSIG2, IQCN, IQGAP3, IREB2, IRF6, IRGQ, ISG20L2, ITGA1, ITGA2, ITGA5, ITGAV, ITGB1BP1, ITGB5, ITGB8, ITPR2, IVNS1ABP, JAG1, JARID2, JPH1, JUND,
JUP, KAT6B, KATNIP, KAZALD1, KBTBD2, KBTBD8, KCMF1, KCTD11, KCTD12, KCTD15, KDM3A, KDM4A, KDM5A, KDM5B, KDM6A, KGD4, KHDC4, KHDRBS3, KIAA0232, KIAA1958, KIAA2013, KICS2, KIDINS220, KIF13A, KIF1A,
KIF1B, KIF20B, KIF24, KIF3B, KIF5B, KIF5C, KIN, KLC3, KLF6, KLHDC10, KLHDC2, KLHL11, KLHL36, KMT2B, KMT2C, KMT5B, KNOP1, KRR1, KRT18, KRT19, LAMA4, LAMA5, LARP4B, LARS1, LDB3,
LEPROT, LETM1, LGMN, LHFPL2, LHPP, LIG4, LIMD2, LIMK1, LIN54, LIN7C, LIPG, LMBR1L, LMLN, LONP2, LONRF2, LOX, LOXL2, LPCAT1, LPCAT3, LPGAT1, LPIN1, LPIN3, LPP, LRATD2, LRBA,
LRIF1, LRIG1, LRP1, LRP6, LRPPRC, LRRC17, LRRC3, LRRC4, LRRC41, LRRC56, LRRN1, LSM14A, LTAP1, LTBP1, LTBP4, LUC7L3, LUZP1, LYPLA1, LYPLA2, LYRM1, LYSMD3, LYST, M6PR, MACF1, MACROH2A1,
MAFK, MAGED1, MAIP1, MAMDC2, MAML2, MAN1A2, MAN2A1, MANEAL, MAP1A, MAP1LC3B, MAP2K3, MAP2K4, MAP3K14, MAP3K2, MAP3K4, MAP3K9, MAP4K3, MAP4K5, MAP7D1, MAPK14, MAPK1IP1L, MAPK8, MAPKAPK3, MAPKAPK5, MAPRE1,
MARCHF6, MARS2, MAST1, MBD5, MBTD1, MBTPS2, MCM8, MCMBP, MCRIP1, MCUR1, MDC1, MDH1, MECOM, MED12L, MED14, MED23, MED24, MEF2D, MEGF6, MEGF9, MESD, MET, METRN, METTL3, METTL9,
MEX3C, MEX3D, MFHAS1, MFSD8, MGA, MGAT4A, MIA-RAB4B, MICU3, MID2, MIDEAS, MIEF1, MIF, MIOS, MKRN1, MKRN2, MLH3, MLLT10, MLLT3, MLLT6, MMACHC, MMADHC, MMD, MMGT1, MMP15, MMS19,
MNMIP1, MNT, MOB4, MOG, MORF4L1, MORF4L2, MPRIP, MPZL1, MRFAP1L1, MROH1, MRPL17, MRPL21, MRPL45, MRPS26, MRTFB, MSH2, MSH6, MSL2, MSMO1, MTCH1, MTCL2, MTCL3, MTF1, MTG2, MTHFD1,
MTIF2, MUC16, MVK, MXI1, MYB, MYCBP, MYH7, MYL6, MYL7, MYLK, MYO15A, MYO1B, MYO5C, MYO9A, MYOF, MYT1L, MYZAP, N4BP2, N4BP2L2, NAA15, NAA60, NABP1, NACC2, NANS, NATD1,
NAV1, NAV2, NAXD, NCAM2, NCBP1, NCBP3, NCEH1, NCOA1, NCOA3, NCOA6, NCOR2, NDRG1, NDUFAF7, NDUFS1, NECAP2, NECTIN2, NEDD1, NEDD4L, NEGR1, NEIL2, NEIL3, NEK4, NEK6, NEO1, NET1,
NF1, NFE2L1, NFIA, NFYA, NGEF, NHLRC2, NHS, NHSL2, NHSL3, NINJ2, NKTR, NMD3, NOL4L, NOLC1, NOM1, NOMO1, NOMO2, NOP16, NOTCH1, NPAT, NPLOC4, NPNT, NQO2, NR3C1, NR4A3,
NRARP, NRBP1, NRCAM, NRDC, NRF1, NRP2, NSUN2, NSUN5, NSUN7, NT5C2, NT5DC1, NUAK1, NUB1, NUDCD3, NUDT21, NUDT5, NUDT7, NUP107, NUP155, NUP214, NUP43, NUP54, NUP62, NUP98, NXPE3,
NYAP2, NYNRIN, OAS2, OBSL1, OGA, OGDH, OGFOD2, OGFRL1, OLA1, OLFM4, OLFML2A, ORC2, ORMDL1, OSBPL1A, OSER1, OSGEP, OSGEPL1, OXSR1, P2RX5-TAX1BP3, P3H1, PACC1, PAGR1, PALS2, PAM, PANK1,
PAPSS1, PARK7, PARL, PARP6, PATL1, PAWR, PBX3, PCBD1, PCBP1, PCDH18, PCDHGB2, PCGF3, PCMTD1, PCNP, PCNX1, PCSK9, PDCD10, PDCD4, PDCD6IP, PDE3A, PDE7A, PDHX, PDIK1L, PDS5A, PEAK1,
PEDS1-UBE2V1, PER3, PEX1, PEX12, PEX19, PFKFB2, PFKL, PGAP4, PGBD1, PGM1, PGM2L1, PGM3, PHAF1, PHB1, PHB2, PHF3, PHF8, PHIP, PHKA1, PHKA2, PHLPP2, PIAS4, PIERCE2, PIGO, PIGW,
PIK3C2B, PIK3CA, PIKFYVE, PITPNA, PJA1, PKN2, PKP4, PLA2G15, PLA2G3, PLAGL2, PLCB2, PLCD3, PLD3, PLEKHA3, PLEKHA5, PLEKHA7, PLEKHG3, PLEKHH1, PLK2, PLOD1, PLPP1, PLPP6, PLRG1, PLSCR4, PLXNA2,
PLXNA3, PLXNB1, PM20D2, PMEPA1, PNISR, PNO1, PNP, PNPT1, PNRC1, POF1B, POFUT2, POGK, POLR1E, POLR1G, POLR3A, POLR3C, POLRMT, POM121C, POMT1, POPDC3, POU2F1, POU5F2, PPARA, PPFIBP2, PPIP5K2,
PPM1E, PPM1J, PPM1K, PPME1, PPP1CB, PPP1CC, PPP1R12C, PPP1R13B, PPP1R15B, PPP1R2, PPP2CB, PPP2R5C, PPP3CA, PPP3CB, PPP4R1, PPP4R3B, PPP4R4, PPT2, PRDM15, PRELID3B, PRKAR2A, PRKCI, PRKD2, PRLR, PRODH,
PRORP, PROSER3, PRPF18, PRPF39, PRR13, PRRC1, PRRC2B, PRSS1, PRSS12, PRTG, PRXL2A, PSD3, PSD4, PSEN1, PSMA6, PSMB2, PSMB7, PSMD11, PSMD2, PSMD4, PSMD5, PSMD6, PSME1, PSME4, PTAR1,
PTDSS1, PTEN, PTGER4, PTGR1, PTGR3, PTGS2, PTPN1, PTPN11, PTPN3, PTPN4, PTPN9, PTPRA, PTPRB, PTPRJ, PTPRZ1, PUM1, PVR, PWWP2A, PXMP4, PYCR1, PYGO2, QKI, RAB1B, RAB21, RAB22A,
RAB2A, RAB2B, RAB3GAP1, RAB4B, RAB4B-EGLN2, RAB5A, RABGAP1, RABGEF1, RABL6, RAD54L2, RAD9B, RAI14, RALGAPA2, RALGAPB, RANBP2, RAP2B, RAPGEF6, RAPGEFL1, RARG, RARS1, RASA1, RASL10B, RASSF5, RB1CC1, RBBP7,
RBFOX2, RBM14, RBM15, RBM27, RBM27-POU4F3, RBM3, RBM33, RBM5, RBMS1, RBMXL1, RCAN2, RCOR1, RCSD1, RDH11, REEP4, REEP5, RESF1, RET, REV3L, REXO1, REXO2, RFC1, RFC5, RFLNB, RFX5,
RGPD6, RHOBTB2, RHOBTB3, RHOD, RHPN1, RIC1, RILPL1, RIMOC1, RINT1, RLF, RMND5A, RNF11, RNF115, RNF14, RNF141, RNF145, RNF152, RNF213, RNF31, RNF5, RNFT1, RNFT2, RNGTT, ROBO1, ROR1,
RORB, RPAP1, RPE, RPF2, RPL13, RPL13A, RPL5, RPL7L1, RPN1, RPS15A, RPS16, RPS17, RPS25, RPS3, RPS6, RPS6KA3, RPS6KA4, RPS6KB1, RPS6KC1, RRAS2, RRM1, RSBN1, RSKR, RSPH3, RSPO4,
RSPRY1, RTBDN, RTL6, RUFY3, RUMY3, RXYLT1, RYBP, S100A6, S100PBP, S1PR3, SACM1L, SAMD4A, SAMD8, SAP130, SAP30BP, SBNO1, SBNO2, SCAI, SCAMP2, SCFD1, SCRN1, SCUBE2, SCYL2, SDHAF2, SEC14L1,
SEC24A, SEC62, SECISBP2L, SEMA3C, SEMA6B, SENP3, SENP3-EIF4A1, SENP5, SENP6, SEPTIN10, SEPTIN2, SEPTIN7, SERBP1, SERP1, SERTAD4, SESN1, SESN2, SETD3, SETDB1, SETSIP, SEZ6L2, SFT2D2, SGCB, SGPP2, SGTA
